retinitis pigmentosa 55
Xenopus laevis, Alliance of Genome Resources disease annotations

A retinitis pigmentosa that has material basis in mutation in the ARL6 gene on chromosome 3q11.2.

Identifier: DOID:0110370
Synonyms: RP55
Parent terms: is a retinitis pigmentosa
Evidence codes: IEA electronic annotation

Associated genes (1):
- arl6.L (ARF like GTPase 6 L homeolog): implicated via orthology, IEA based on ARL6 (Hsa)
